# GOBP_PROTEIN_TRANSPORT_ALONG_MICROTUBULE

Organism: Homo sapiens
Source: MSigDB 2026.2.Hs, GO biological process

protein transport along microtubule

Members (22):
- SPAG17 (sperm associated antigen 17)
- HOOK3 (hook microtubule tethering protein 3)
- DLG2 (discs large MAGUK scaffold protein 2)
- HSPB1 (heat shock protein family B (small) member 1)
- BLOC1S6 (biogenesis of lysosomal organelles complex 1 subunit 6)
- FHIP1B (FHF complex subunit HOOK interacting protein 1B)
- HOOK1 (hook microtubule tethering protein 1)
- AKTIP (AKT interacting protein)
- RAB27B (RAB27B, member RAS oncogene family)
- NETO1 (neuropilin and tolloid like 1)
- FHIP1A (FHF complex subunit HOOK interacting protein 1A)
- CAMSAP3 (calmodulin regulated spectrin associated protein family member 3)
- FHIP2A (FHF complex subunit HOOK interacting protein 2A)
- KIF5A (kinesin family member 5A)
- MECP2 (methyl-CpG binding protein 2)
- MAPK8IP3 (mitogen-activated protein kinase 8 interacting protein 3)
- CLIP3 (CAP-Gly domain containing linker protein 3)
- KIF5B (kinesin family member 5B)
- BAG3 (BAG cochaperone 3)
- MAP1A (microtubule associated protein 1A)
- KIF5C (kinesin family member 5C)
- HOOK2 (hook microtubule tethering protein 2)

Exact source: GO:0098840
